Gene list: 16140930-Table1c
Species: Homo sapiens
Database: Harmonizome dataset GeneSigDB Published Gene Signatures
Study: PMID:16140930
Link: http://genesigdb.org/genesigdb/signaturedetail.jsp?signatureId=16140930-Table1c
Set type: PubMedID
Association: gene-PubMedID associations by PubMedID of publication reporting gene signature
Measurement: association by data aggregation

Genes (8):
PSMF1, CXCL12, ENO3, NUP153, SLC3A2, GSTP1, SLC7A5, FYN
